Organism: Homo sapiens
Source: Enrichr library Descartes Cell Types and Tissue 2021
Set type: marker genes of a cell type
Resource: https://descartes.brotmanbaty.org/bbi/human-gene-expression-during-development/

Genes (124):
- VASH1 (vasohibin 1)
- NOS3 (nitric oxide synthase 3)
- CCM2L (CCM2 like scaffold protein)
- RAMP3 (receptor activity modifying protein 3)
- TMEM140 (transmembrane protein 140)
- FGD5 (FYVE, RhoGEF and PH domain containing 5)
- RN7SL698P (RNA, 7SL, cytoplasmic 698, pseudogene)
- RAMP2 (receptor activity modifying protein 2)
- SOX18 (SRY-box transcription factor 18)
- ARHGEF7-AS2 (ARHGEF7 antisense RNA 2)
- TM4SF18 (transmembrane 4 L six family member 18)
- TBXA2R (thromboxane A2 receptor)
- TCF15 (transcription factor 15)
- PDE2A (phosphodiesterase 2A)
- SPINK5 (serine peptidase inhibitor Kazal type 5)
- MLKL (mixed lineage kinase domain like pseudokinase)
- SEMA3G (semaphorin 3G)
- TCIM (transcriptional and immune response regulator)
- PRKCH (protein kinase C eta)
- GGT5 (gamma-glutamyltransferase 5)
- ELK3 (ETS transcription factor ELK3)
- STARD8 (StAR related lipid transfer domain containing 8)
- BEND4 (BEN domain containing 4)
- ACVRL1 (activin A receptor like type 1)
- SMAD7 (SMAD family member 7)
- HMGB1P24 (high mobility group box 1 pseudogene 24)
- CLDN5 (claudin 5)
- RPS14P3 (ribosomal protein S14 pseudogene 3)
- TMEM255B (transmembrane protein 255B)
- ADGRF5 (adhesion G protein-coupled receptor F5)
- ROBO4 (roundabout guidance receptor 4)
- ZNF165 (zinc finger protein 165)
- ADGRL4 (adhesion G protein-coupled receptor L4)
- TAMALIN (trafficking regulator and scaffold protein tamalin)
- CFAP77 (cilia and flagella associated protein 77)
- CALCRL (calcitonin receptor like receptor)
- FBXO24 (F-box protein 24)
- FLT4 (fms related receptor tyrosine kinase 4)
- QRFPR (pyroglutamylated RFamide peptide receptor)
- ABCG2 (ATP binding cassette subfamily G member 2 (JR blood group))
- CDH5 (cadherin 5)
- TSPEAR-AS1 (TSPEAR antisense RNA 1)
- ALPL (alkaline phosphatase, biomineralization associated)
- TIE1 (tyrosine kinase with immunoglobulin like and EGF like domains 1)
- NOTCH4 (notch receptor 4)
- PON1 (paraoxonase 1)
- MMP25 (matrix metallopeptidase 25)
- RPS3AP47 (RPS3A pseudogene 47)
- ENG (endoglin)
- MORF4L2-AS1 (MORF4L2 antisense RNA 1)
- HAPLN1 (hyaluronan and proteoglycan link protein 1)
- HAND2 (heart and neural crest derivatives expressed 2)
- KANK3 (KN motif and ankyrin repeat domains 3)
- GATA2 (GATA binding protein 2)
- EGFL7 (EGF like domain multiple 7)
- RASIP1 (Ras interacting protein 1)
- DIPK2B (divergent protein kinase domain 2B)
- TEK (TEK receptor tyrosine kinase)
- ABCB1 (ATP binding cassette subfamily B member 1)
- ARL15 (ARF like GTPase 15)
- ADORA2A-AS1 (ADORA2A antisense RNA 1)
- CLEC14A (C-type lectin domain containing 14A)
- IHH (Indian hedgehog signaling molecule)
- CYP26B1 (cytochrome P450 family 26 subfamily B member 1)
- PLXND1 (plexin D1)
- ST8SIA6 (ST8 alpha-N-acetyl-neuraminide alpha-2,8-sialyltransferase 6)
- VWF (von Willebrand factor)
- ADCY4 (adenylate cyclase 4)
- SOX7 (SRY-box transcription factor 7)
- UPB1 (beta-ureidopropionase 1)
- SHANK3 (SH3 and multiple ankyrin repeat domains 3)
- DNASE1L3 (deoxyribonuclease 1L3)
- ARHGEF15 (Rho guanine nucleotide exchange factor 15)
- TNFRSF10C (TNF receptor superfamily member 10c)
- CAVIN2 (caveolae associated protein 2)
- HMGB1P8 (high mobility group box 1 pseudogene 8)
- ECSCR (endothelial cell surface expressed chemotaxis and apoptosis regulator)
- ERG (ETS transcription factor ERG)
- ZNF366 (zinc finger protein 366)
- PODXL (podocalyxin like)
- FLT1 (fms related receptor tyrosine kinase 1)
- MYCT1 (MYC target 1)
- CETP (cholesteryl ester transfer protein)
- GIMAP4 (GTPase, IMAP family member 4)
- PPP1R14A (protein phosphatase 1 regulatory inhibitor subunit 14A)
- SELP (selectin P)
- GIMAP6 (GTPase, IMAP family member 6)
- ICAM2 (intercellular adhesion molecule 2)
- HAPLN3 (hyaluronan and proteoglycan link protein 3)
- MPL (MPL proto-oncogene, thrombopoietin receptor)
- PKD1L1 (polycystin 1 like 1, transient receptor potential channel interacting)
- GIMAP1 (GTPase, IMAP family member 1)
- NMUR1 (neuromedin U receptor 1)
- EXOC3L2 (exocyst complex component 3 like 2)
- RGCC (regulator of cell cycle)
- CFAP92 (cilia and flagella associated protein 92 (putative))
- CCDC85A (coiled-coil domain containing 85A)
- ARHGAP29 (Rho GTPase activating protein 29)
- FAM124B (family with sequence similarity 124 member B)
- GULOP (gulonolactone (L-) oxidase, pseudogene)
- USHBP1 (USH1 protein network component harmonin binding protein 1)
- RXFP1 (relaxin family peptide receptor 1)
- THSD1 (thrombospondin type 1 domain containing 1)
- ASB6 (ankyrin repeat and SOCS box containing 6)
- SOX30 (SRY-box transcription factor 30)
- LRRC32 (leucine rich repeat containing 32)
- DUSP6 (dual specificity phosphatase 6)
- ATG9B (autophagy related 9B)
- RNU1-103P (RNA, U1 small nuclear 103, pseudogene)
- ADORA2A (adenosine A2a receptor)
- GCNT7 (glucosaminyl (N-acetyl) transferase family member 7)
- TINAGL1 (tubulointerstitial nephritis antigen like 1)
- LXN (latexin)
- SLC5A4 (solute carrier family 5 member 4)
- BTNL8 (butyrophilin like 8)
- CLEC1A (C-type lectin domain family 1 member A)
- ZBTB11-AS1 (ZBTB11 antisense RNA 1)
- S1PR1 (sphingosine-1-phosphate receptor 1)
- PLVAP (plasmalemma vesicle associated protein)
- CHRM3-AS2 (CHRM3 antisense RNA 2)
- APLNR (apelin receptor)
- APOL3 (apolipoprotein L3)
- EPAS1 (endothelial PAS domain protein 1)
- SLC25A30-AS1 (SLC25A30 antisense RNA 1)

Gene set: Vascular endothelial cells in Eye
